Organism: Homo sapiens
Source: Harmonizome dataset CCLE Cell Line Gene Expression Profiles
Set type: cell line
Association: gene-cell line associations by differential expression of gene across cell lines
Measurement: gene expression by microarray

High expression (324):
CACNB4, MED12L, LRRFIP2, ARPP21, LPAR5, TAPT1, SPTLC2, PAN3, ELOVL6, ZCCHC7, VAT1L, CDK14, PPP2R5C, LOC100130950, FLT3, PAN3-AS1, AQP8, PROM1, PRSS12, SAMHD1, RAD9B, PTPRR, TBC1D14, FAIM, SLC25A41,
LOC100130458, JMJD1C, PGM2, LOC100505716, PCDHGC5, TSIX, THRAP3, ZNF93, CACNA2D4, HTR1F, DTNB, MATR3, RFC5, DPT, DAD1, UBASH3B, PIK3AP1, NARS2, ANP32D, ZSCAN12, BANK1, FAM53B, KRTAP13-1, CD19, DGKE,
PCLAF, BCLAF1, CD96, KLRC4, ZNF480, SNX30, ORC6, NUSAP1, ERMN, GINS3, AGO4, DOCK11, TTF1, GP9, PLK4, MEF2A, SNRPD1, TRAJ41, GABPB1-IT1, SMAP1, TPH2, ANXA2R, BID, HOXA7, DKFZp451B082,
TRUB1, CLECL1, SRPK3, ZBTB24, ZNF232, CLEC14A, P2RY12, POLR1F, ATP8B4, DEAF1, GARIN6, RHOA, MED13L, LMNB1, RUNX1, VENTX, ZNF184, IRGM, LINC02909, CD72, MNMIP1, SRSF3, PAIP2, SGO1, LPAR4,
SLC7A3, HNRNPDL, PCDHGC3, NRL, RHEBL1, APBA1, CPXM1, LOC100507443, MBNL1, C17orf78, SIRT7, AAK1, AHI1-DT, OR1A1, LOC728175, STK10, CD164, PLEKHO1, FAM111A, PTTG2, NOG, LOC100506374, BNIP2, PRMT5-AS1, FANCI,
CCDC107, DTL, MICAL1, FUT7, PCDHGC4, MEF2C, CASP2, BLM, HCG4B, CENPK, MRPS18C, C12orf57, TINF2, ABRAXAS1, HSPB7, CIB4, LRRC55, PTPN6, TRAC, C17orf67, LPAR6, KCNMB1, NIPSNAP3B, ATAD5, RGS8,
USP4, ZNF493, HELQ, CTDSPL2, C1D, ENY2, LPAL2, VHL, FAM111B, MPHOSPH9, ZFP3, RAD51, TAS2R41, ABHD4, GPR171, TWIST1, SMC1A, ZNF100, SSMEM1, RBL1, CENPU, LOC100505685, LAMP5, SPRR2G, ARID1B,
NLRP3, CDCA7, LOC648987, ACCS, SMC2, TAF1B, SYCP3, CSH1, LEF1, TAS2R7, CPNE8, BTBD6, ZNF682, LCN8, CCDC12, AASS, AFM, RNF138, HECW1-IT1, SETD2, ARMC2, R3HCC1L, DNMT3A, BCL11A, LOC100130503,
DCHS2, LINC00410, LOC440704, GINS2, ZNF441, DCAF16, TTPA, PHLPP1, TBC1D1, NHEJ1, ZNF528, SCML4, PDE6B, LSM14B, ZNF771, RBM22, NOP56, XRCC1, TLR1, ATP8B5P, CCDC81, NCAPH, TTC39C, MEIS1, H1-3,
HIVEP2, TIPE2, CLEC2B, RBM12, SNX2, DDX3X, EBF1, LOC286367, LOC100507250, ADAM10, RNASEL, C20orf202, ZNF823, SOX21, SLC23A1, CDK6, LPIN1, APAF1, SDAD1, ZNF670, SYNCRIP, POMC, GEN1, INKA1, CLEC11A,
GNB4, CENPQ, NACA2, NIN, CD1A, RCBTB2, VPREB1, ZNF22, ROCK1, MTMR10, GRM5, ADGRF3, NRM, GPR63, EFCAB5, RNF125, PTK2B, MIGA2, ZNF70, PDE3B, MAT2A, HNRNPUL2, FERMT3, PCNT, LOC100134368,
C16orf54, BCL2, CAPSL, FAM209A, PCYT2, ZNF594, ERG, SARAF, FREY1, TRAPPC2, ABRACL, ZNF439, EMB, WASHC4, LIPC, TRHDE, LRRC70, HVCN1, SUV39H2, SEPSECS, IRAG2, ALG10B, TAS2R3, KCNK3, CHML,
HNRNPD, ARHGEF6, MIS12, CARHSP1, OR8G1, SRSF2, MYOC, CSF1R, DNAJC4, RASAL3, NKPD1, LAT2, TRA2B, ZNF572, NCF4, IKZF2, LDHAL6A, IFITM2, ZFX, L3MBTL3, TEX10, LIN54, USE1, IRAK3

Low expression (134):
- UQCC2 (ubiquinol-cytochrome c reductase complex assembly factor 2)
- DSTYK (dual serine/threonine and tyrosine protein kinase)
- URGCP (upregulator of cell proliferation)
- POMT1 (protein O-mannosyltransferase 1)
- LOC375196 (uncharacterized LOC375196)
- FKBP14 (FKBP prolyl isomerase 14)
- HIBADH (3-hydroxyisobutyrate dehydrogenase)
- FAM161B (FAM161 centrosomal protein B)
- TAX1BP1 (Tax1 binding protein 1)
- SLC25A2 (solute carrier family 25 member 2)
- PRXL2B (peroxiredoxin like 2B)
- PEG3-AS1 (PEG3 antisense RNA 1)
- PIGH (phosphatidylinositol glycan anchor biosynthesis class H)
- RP9P (RP9 pseudogene)
- SAGE1 (sarcoma antigen 1)
- UBE2H (ubiquitin conjugating enzyme E2 H)
- SRXN1 (sulfiredoxin 1)
- MALSU1 (mitochondrial assembly of ribosomal large subunit 1)
- DEF8 (differentially expressed in FDCP 8 homolog)
- LOC642852
- MIER2 (MIER family member 2)
- CDC42BPB (CDC42 binding protein kinase beta)
- TMED4 (transmembrane p24 trafficking protein 4)
- SERTAD3 (SERTA domain containing 3)
- SEC61G (SEC61 translocon subunit gamma)
- GXYLT1 (glucoside xylosyltransferase 1)
- TRAV8-3 (T cell receptor alpha variable 8-3)
- PIP4K2C (phosphatidylinositol-5-phosphate 4-kinase type 2 gamma)
- DSCR8 (Down syndrome critical region 8)
- B9D1 (B9 domain containing 1)
- PTMS (parathymosin)
- AMZ2P1 (AMZ2 pseudogene 1)
- YOD1 (YOD1 deubiquitinase)
- ZCRB1 (zinc finger CCHC-type and RNA binding motif containing 1)
- TMEM51 (transmembrane protein 51)
- CTPS2 (CTP synthase 2)
- LHFPL2 (LHFPL tetraspan subfamily member 2)
- FKBP4 (FKBP prolyl isomerase 4)
- CD300LD-AS1 (CD300LD antisense RNA 1)
- PDIA5 (protein disulfide isomerase family A member 5)
- HERPUD2 (HERPUD family member 2)
- CCR8 (C-C motif chemokine receptor 8)
- NAPEPLD (N-acyl phosphatidylethanolamine phospholipase D)
- DESI1 (desumoylating isopeptidase 1)
- PSMG3 (proteasome assembly chaperone 3)
- EPO (erythropoietin)
- KDM5B (lysine demethylase 5B)
- TUB (TUB bipartite transcription factor)
- RYK (receptor like tyrosine kinase)
- CDS2 (CDP-diacylglycerol synthase 2)
- FABP6 (fatty acid binding protein 6)
- DEDD2 (death effector domain containing 2)
- KRTAP2-1 (keratin associated protein 2-1)
- HUS1 (HUS1 checkpoint clamp component)
- KBTBD7 (kelch repeat and BTB domain containing 7)
- ZFPM1 (zinc finger protein, FOG family member 1)
- RBP4 (retinol binding protein 4)
- AGAP3 (ArfGAP with GTPase domain, ankyrin repeat and PH domain 3)
- NPEPPS (aminopeptidase puromycin sensitive)
- TYW2 (tRNA wybutosine-synthesizing protein 2)
- AGPAT3 (1-acylglycerol-3-phosphate O-acyltransferase 3)
- RALA (RAS like proto-oncogene A)
- PSD (pleckstrin and Sec7 domain containing)
- KLF10 (KLF transcription factor 10)
- NDFIP2 (Nedd4 family interacting protein 2)
- SLC35E3 (solute carrier family 35 member E3)
- SLITRK2 (SLIT and NTRK like family member 2)
- PUS3 (pseudouridine synthase 3)
- UGGT2 (UDP-glucose glycoprotein glucosyltransferase 2)
- SNX19 (sorting nexin 19)
- FBXL18 (F-box and leucine rich repeat protein 18)
- KBTBD6 (kelch repeat and BTB domain containing 6)
- BLVRA (biliverdin reductase A)
- SNPH (syntaphilin)
- CYP39A1 (cytochrome P450 family 39 subfamily A member 1)
- IFT54 (intraflagellar transport 54)
- SPOCK2 (SPARC (osteonectin), cwcv and kazal like domains proteoglycan 2)
- KDELR2 (KDEL endoplasmic reticulum protein retention receptor 2)
- RBSN (rabenosyn, RAB effector)
- MRPL32 (mitochondrial ribosomal protein L32)
- YKT6 (YKT6 vesicular SNARE protein)
- PCAT6 (prostate cancer associated transcript 6)
- C8G (complement C8 gamma chain)
- PPP2R5B (protein phosphatase 2 regulatory subunit B'beta)
- NBR1 (NBR1 autophagy cargo receptor)
- ATP6V0A1 (ATPase H+ transporting V0 subunit a1)
- TUFT1 (tuftelin 1)
- PEX11A (peroxisomal biogenesis factor 11 alpha)
- FAM222A (family with sequence similarity 222 member A)
- NACC2 (NACC family member 2)
- KCNV1 (potassium voltage-gated channel modifier subfamily V member 1)
- FAM220A (family with sequence similarity 220 member A)
- ZNF512B (zinc finger protein 512B)
- TSLIG1 (tRNA splicing ligase complex subunit 1)
- GARS1 (glycyl-tRNA synthetase 1)
- MLF2 (myeloid leukemia factor 2)
- MGAT4B (alpha-1,3-mannosyl-glycoprotein 4-beta-N-acetylglucosaminyltransferase B)
- GNPDA1 (glucosamine-6-phosphate deaminase 1)
- PDXK (pyridoxal kinase)
- MAPRE3 (microtubule associated protein RP/EB family member 3)
- HIVEP1 (HIVEP zinc finger 1)
- RXRA (retinoid X receptor alpha)
- C1GALT1 (core 1 synthase, glycoprotein-N-acetylgalactosamine 3-beta-galactosyltransferase 1)
- NUDCD3 (NudC domain containing 3)
- APLP1 (amyloid beta precursor like protein 1)
- BIVM (basic, immunoglobulin-like variable motif containing)
- BAG3 (BAG cochaperone 3)
- GK5 (glycerol kinase 5)
- PLXNA1 (plexin A1)
- NUDT9 (nudix hydrolase 9)
- GRINA (glutamate ionotropic receptor NMDA type subunit associated protein 1)
- NPDC1 (neural proliferation, differentiation and control 1)
- STARD10 (StAR related lipid transfer domain containing 10)
- LMNA (lamin A/C)
- ENTPD7 (ectonucleoside triphosphate diphosphohydrolase 7)
- HS3ST6 (heparan sulfate-glucosamine 3-sulfotransferase 6)
- DSTN (destrin, actin depolymerizing factor)
- THEM4 (thioesterase superfamily member 4)
- SDS (serine dehydratase)
- HES1 (hes family bHLH transcription factor 1)
- SLC22A5 (solute carrier family 22 member 5)
- MTA3 (metastasis associated 1 family member 3)
- VPS41 (VPS41 subunit of HOPS complex)
- CDC42EP4 (CDC42 effector protein 4)
- PSEN2 (presenilin 2)
- GATA2 (GATA binding protein 2)
- PRKAB2 (protein kinase AMP-activated non-catalytic subunit beta 2)
- AAR2 (AAR2 splicing factor)
- DNAJB2 (DnaJ heat shock protein family (Hsp40) member B2)
- MORN1 (MORN repeat containing 1)
- HYOU1 (hypoxia up-regulated 1)
- TNFAIP1 (TNF alpha induced protein 1)
- PAFAH2 (platelet activating factor acetylhydrolase 2)
- PTPRT (protein tyrosine phosphatase receptor type T)

Gene list: SEM
